Condylactis gigantea: curated Gene Ontology annotations
Source: UniProt-GOA
Evidence codes: IDA direct assay

venom-mediated edema (biological process, GO:0044398)
- D2X8K2 (Phospholipase A2 A2-actitoxin-Cgg2a): involved in, IDA PMID:20562011

venom-mediated myocyte killing in another organism (biological process, GO:0044522)
- D2X8K2: involved in, IDA PMID:20562011

venom-mediated suppression of blood coagulation (biological process, GO:0044470)
- D2X8K2: involved in, IDA PMID:20562011

A2-type glycerophospholipase activity (molecular function, GO:0004623)
- D2X8K2: enables, IDA PMID:20562011

calcium ion binding (molecular function, GO:0005509)
- D2X8K2: enables, IDA PMID:20562011

peptidase inhibitor activity (molecular function, GO:0030414)
- C0HM42 (U-actitoxin-Cgg3): enables, IDA

extracellular region (cellular component, GO:0005576)
- C0HM42: located in, IDA
